Compound: clotiapine
Species: Rattus norvegicus
Database: DrugCentral

Targets (10):
- Htr2c (5-hydroxytryptamine receptor 2C): pKi 9.23; gpcr
- Htr2b (5-hydroxytryptamine receptor 2B): pKi 9.23; gpcr
- Drd1 (dopamine receptor D1): pKi 7.85; gpcr
- Htr2a (5-hydroxytryptamine receptor 2A): pKi 9.23; gpcr
- Drd2 (dopamine receptor D2): pKi 8.36; gpcr
- Chrm3 (cholinergic receptor, muscarinic 3): pKi 6.87; gpcr
- Chrm5 (cholinergic receptor, muscarinic 5): pKi 6.87; gpcr
- Chrm1 (cholinergic receptor, muscarinic 1): pKi 6.87; gpcr
- Chrm2 (cholinergic receptor, muscarinic 2): pKi 6.87; gpcr
- Chrm4 (cholinergic receptor, muscarinic 4): pKi 6.87; gpcr
